GO term: armadillo repeat domain binding
Species: Caenorhabditis elegans
Database: Gene Ontology annotations
Description: Binding to an armadillo repeat domain, an approximately 40 amino acid long tandemly repeated sequence motif first identified in the Drosophila segment polarity protein armadillo. Arm-repeat proteins are involved in various processes, including intracellular signaling and cytoskeletal regulation.
Identifier: GO:0070016
Synonyms: Arm repeat domain binding; armadillo domain binding; armadillo repeat binding
Parent terms: is a protein domain specific binding
Aspect: molecular function
Evidence codes: IPI physical interaction

Genes annotated directly (1):
- nhr-25 (Nuclear hormone receptor family member nhr-25): enables, IPI with wrm-1 PMID:16890160
